Organism: Macaca mulatta
Source: Gene Ontology annotations
Aspect: molecular function
Evidence codes: IBA biological aspect of ancestor; IEA electronic annotation

Genes annotated directly (2):
- ALKBH8 (alkB homolog 8, tRNA methyltransferase): enables, IBA; IEA
- TRMT9B (tRNA methyltransferase 9B (putative)): enables, IBA

GO term: tRNA (5-carboxymethyluridine(34)-5-O)-methyltransferase activity
Catalysis of the reaction: 5-(carboxymethyl)uridine34 in tRNA + S-adenosyl-L-methionine = 5-(2-methoxy-2-oxoethyl)uridine34 in tRNA + S-adenosyl-L-homocysteine. The methylation occurs on the modified base.
Identifier: GO:0106335
Parent terms: is a tRNA (uridine) methyltransferase activity
